# serotonin binding

Organism: Canis lupus familiaris
Source: Gene Ontology annotations
Aspect: molecular function
Evidence codes: IBA biological aspect of ancestor; IDA direct assay; IEA electronic annotation

Binding to serotonin (5-hydroxytryptamine), a monoamine neurotransmitter occurring in the peripheral and central nervous systems, also having hormonal properties.

Genes annotated directly (4):
- A0A8I3NAA7: enables, IBA
- HTR1A (5-hydroxytryptamine receptor 1A): enables, IBA
- HTR2A (5-hydroxytryptamine receptor 2A): enables, IDA PMID:15862800
- SLC6A4 (solute carrier family 6 member 4): enables, IBA; IEA

Genes annotated directly: enables, IEA (6):
- HTR1B (5-hydroxytryptamine receptor 1B)
- HTR1E (5-hydroxytryptamine receptor 1E)
- HTR1F (5-hydroxytryptamine receptor 1F)
- HTR2B (5-hydroxytryptamine receptor 2B)
- HTR2C (5-hydroxytryptamine receptor 2C)
- HTR3A (5-hydroxytryptamine receptor 3A)

Identifier: GO:0051378
Synonyms: 5-hydroxytryptamine binding
Parent terms: is a cation binding; is a amine binding; is a heterocyclic compound binding
